RFX5 (regulatory factor X5)
Homo sapiens, ChEA3 tissue library, brain

Content: genes co-expressed with the factor in samples of this tissue

Co-expressed genes (300):
RP11-38O14.6, OSBPL9, ANKRD2, ZNF92P1Y, SLC4A2, SEPTIN2, FLNA, ADAM9, KPLCE, CTNNA1, AGRN, GCN1, SELENON, RAVER1, CYP11B1, CEACAM21, GANAB, ZKSCAN8, TSSK5P, ZFP30, WDR1, TAGLN2, LAMB2, FADS2, CXCR2P1,
RP11-467L19.11, SBNO2, PKM, EXOC7, WDR6, PPAN-P2RY11, ZNF30, SHC1, ITGAV, MSN, TRIM28, KIRREL1, MYH10, SEC61A1, NOTCH1, CORO1C, MRC2, UBA1, CTNND1, PLEKHA3P1, PCNX4, LLGL1, TSSK3, UBE2H, P4HB,
RPS2P5, OR4D1, PRRC2A, FKBP9, PIEZO1, ISY1-RAB43, MCL1, LAMC1, DLG5, ACTB, NPLOC4, RICTOR, CTNNB1, LL0XNC01-116E7.1, MGAT2, NIBAN2, FLNC, ANTXR1, SVIL, TMBIM6, GJD3, FAT1, PFN3, GAPDH, PANK3,
TSLIG3A, ACTN4, XXBAC-BPG246D15.9, TLN1, BLTP2, SLC38A2, LASP1, DDX17, NOTCH2, MOXD1, RP11-62J1.3, CAP1, IQGAP1, FLII, ZBTB9, PRKCSH, NENFP1, TM4SF1, GRN, ZYX, LAPTM4A, RAD21, FLNB, UBE2E1, PLEC,
ILK, IRAK1, S100A16, OR7A3P, SEPTIN9, ENO1, ESPL1, OR2W5, RARG, PLXNB2, NUMA1, CNOT12, DDX3X, CAPN1, MYO1C, ITGB5, UTY, CH507-216K13.1, NDST1, MYOF, APLP2, S100A11, SH3PXD2B, HNRNPL, GNS,
EXTL3, UBAP2L, MAN2B1, CLIC4, CYCSP43, CAVIN1, ZSWIM8, TYK2, RP11-317N8.4, SMG5, DVL3, EFEMP2, CDRT15P14, BCL9L, TAB2, SOFU1, CALR, LMNB2, ACADVL, ELK3, U2AF2, SLC12A4, CRAMP1, WDFY1, NEK6,
AJUBA, SLC39A7, RHOC, PTPRS, FBN2, FSTL1, JSRP1, NDOR1, EIF3C, TRAM1, DENND2B, SEC24C, ITGA7, PXN, TIMP2, ITGB1, LGALS3BP, EIF4G2, RP11-154P18.2, GBA1, MYH9, HDGF, HDLBP, RACGAP1, ANXA1,
GJA1, CPSF1, AC073143.1, DCHS1, DDR1, ITPR3, DNAJC14, LPCAT2, RUSF1, MYO1E, EIF4G1, GALNT2, GTF2IP4, ADAM15, ZFYVE1, PIP5K1A, SEC23A, AC006026.12, EHBP1L1, SLC26A2, LAMB1, LAMA5, AKT1, PTK7, TUBB4B,
SLC25A15P4, UBC, SH3BP4, FABP7, KRT7, TAF1C, INPPL1, EEF1G, EIF4B, ERF, NONO, TNFAIP2, ATP2B4, PIAS3, CHPF2, ADAR, MARVELD1, ROBO1, DLST, LRRC59, CAPN2, TWF1, FZD6, SEL1L, EIF6,
RP11-757O6.7, CDCP1, NAT8B, EML3, MTX1, MAZ, CSPG4P10, CUL7, SLC9A3, POLR1B, NFKB2, MAJIN, TRPC4AP, SND1, C15orf62, TAP1, AC097374.2, PLP2, SLC7A5, CDC42, PAN2, AMPD2, MFGE8, RGL2, MAGED2,
HEATR5A, SLC34A3, TEAD1, TEKTIP1, AC145212.1, TTYH3, NAP1L4P1, VCL, VASP, BSG, CGGBP1, AC002542.2, CDH2, CHST3, LAMB3, RHBDF1, TMCO4, NACC1, MTOR, ANKRD52, PLCG1, EIF3B, FBXL14, INTS1, CTTN,
KRT80, LDB1, FURIN, ACLY, SPTLC1, TNC, LAMC2, RAB1B, NUP205, TMED7, TM9SF3, ARAP3, LA16C-60H5.7, TAP2, RPN1, C5orf46, HLA-A, SLC71A1, HEG1, PKP3, VIM, LDHB, PLEKHG4, DAG1, PTPRF
